Disease: radiculopathy
Species: Rattus norvegicus
Database: Rat Genome Database disease ontology annotations
Description: A peripheral nervous system disease that is characterized by the pinching of a nerve root in the spine and has symptoms of pain, weakness, numbness and tingling.
Identifier: DOID:4306
Synonyms: cervical radiculopathies; Cervical Radiculopathy; Nerve Root Avulsion; nerve root avulsions; Nerve Root Compression; Nerve Root Compressions
Parent terms: is a peripheral nervous system disease
Evidence codes: IDA direct assay; IEP expression pattern

Genes annotated directly (3):
- Erbb4 (erb-b2 receptor tyrosine kinase 4): IEP PMID:17401154
- Tnf (tumor necrosis factor): IEP PMID:18848809
- Spp1 (secreted phosphoprotein 1): IDA PMID:14513263
